# nitrogen metabolism

Organism: Homo sapiens
Source: Harmonizome dataset KEGG Pathways
Set type: pathway
Association: protein-pathway associations from curated pathways
Measurement: association by literature curation

Genes (24):
AMT, ASNS, ASRGL1, CA1, CA12, CA13, CA14, CA2, CA3, CA4, CA5A, CA5B, CA6, CA7, CA8, CA9, CPS1, CTH, GLS, GLS2, GLUD1, GLUD2, GLUL, HAL

Link: http://www.genome.jp/kegg/pathway/hsa/hsa00910.html
